GO term: peptide pheromone maturation
Species: Bos taurus
Database: Gene Ontology annotations
Description: The generation of a mature, active peptide pheromone via processes unique to its processing and modification. An example of this process is found in Saccharomyces cerevisiae.
Identifier: GO:0007323
Synonyms: pheromone processing
Parent terms: is a protein maturation
Aspect: biological process
Evidence codes: IBA biological aspect of ancestor

Genes annotated directly (1):
- FNTA (farnesyltransferase, CAAX box, subunit alpha): involved in, IBA
